Gene set: Wnt signaling in kidney disease
Species: Homo sapiens
Database: Harmonizome dataset WikiPathways Pathways 2024
Link: https://www.wikipathways.org/pathways/WP4150.html
Set type: pathway
Association: protein-pathway associations from curated pathways
Measurement: association by literature curation

Genes (36):
- CTNNB1 (catenin beta 1)
- DVL1 (dishevelled segment polarity protein 1)
- DVL2 (dishevelled segment polarity protein 2)
- DVL3 (dishevelled segment polarity protein 3)
- FZD1 (frizzled class receptor 1)
- FZD2 (frizzled class receptor 2)
- FZD3 (frizzled class receptor 3)
- FZD4 (frizzled class receptor 4)
- FZD5 (frizzled class receptor 5)
- FZD6 (frizzled class receptor 6)
- FZD7 (frizzled class receptor 7)
- FZD8 (frizzled class receptor 8)
- FZD9 (frizzled class receptor 9)
- INVS (inversin)
- LRP5 (LDL receptor related protein 5)
- LRP6 (LDL receptor related protein 6)
- MAPK10 (mitogen-activated protein kinase 10)
- MAPK8 (mitogen-activated protein kinase 8)
- MAPK9 (mitogen-activated protein kinase 9)
- RHOA (ras homolog family member A)
- WNT1 (Wnt family member 1)
- WNT10A (Wnt family member 10A)
- WNT10B (Wnt family member 10B)
- WNT11 (Wnt family member 11)
- WNT16 (Wnt family member 16)
- WNT2 (Wnt family member 2)
- WNT2B (Wnt family member 2B)
- WNT3 (Wnt family member 3)
- WNT3A (Wnt family member 3A)
- WNT4 (Wnt family member 4)
- WNT5A (Wnt family member 5A)
- WNT5B (Wnt family member 5B)
- WNT6 (Wnt family member 6)
- WNT7A (Wnt family member 7A)
- WNT7B (Wnt family member 7B)
- WNT9B (Wnt family member 9B)
